nabumetone
Homo sapiens, DSigDB

Evidence: approved drug, ChEMBL activity

Targets (2):
- CYP1A2 (cytochrome P450 family 1 subfamily A member 2): AC50 398.11 nM
- SMN2 (survival of motor neuron 2, centromeric): Potency 11220.2 nM; Potency 12589.3 nM
